# ERCC3 (ERCC excision repair 3, TFIIH core complex helicase subunit)

Organism: Homo sapiens
Source: RegNetwork

Targets (16):
RAD52, BCR, CCNH, GTF2H5, ERCC2, GTF2H3, MNAT1, GTF2H1, XPC, GTF2E2, GTF2E1, GTF2H4, CDK7, GTF2H2, PSMC5, TP53
